# PLXNA2

Organism: Homo sapiens
Source: miEAA, miRTarBase mature

microRNAs (34):
- hsa-miR-4646-5p
- hsa-miR-6716-5p
- hsa-miR-4441
- hsa-miR-124-3p
- hsa-miR-6845-3p
- hsa-miR-1253
- hsa-miR-4516
- hsa-miR-5197-3p
- hsa-miR-1343-3p
- hsa-miR-6856-5p
- hsa-miR-3202
- hsa-miR-6760-5p
- hsa-miR-6783-3p
- hsa-miR-6852-5p
- hsa-miR-338-3p
- hsa-miR-4434
- hsa-miR-26b-5p
- hsa-miR-204-3p
- hsa-miR-5703
- hsa-miR-6754-5p
- hsa-miR-601
- hsa-miR-939-3p
- hsa-miR-6892-3p
- hsa-miR-4270
- hsa-miR-6878-5p
- hsa-miR-6131
- hsa-miR-6742-3p
- hsa-miR-6758-5p
- hsa-miR-103b
- hsa-miR-1976
- hsa-miR-7977
- hsa-miR-3663-5p
- hsa-miR-4717-3p
- hsa-miR-5189-3p
